# pathologic fistula

Organism: Homo sapiens
Source: DisGeNET, all sources
Class: Anatomical Abnormality

Score 0.1 to 0.3 (2):
- CSF2 (colony stimulating factor 2)
- LAMC2 (laminin subunit gamma 2)

Score below 0.1, mostly text-mined (69):
- TNF (tumor necrosis factor)
- NOD2 (nucleotide binding oligomerization domain containing 2)
- AKT1 (AKT serine/threonine kinase 1)
- CRP (C-reactive protein)
- ALB (albumin)
- IL6 (interleukin 6)
- IL10 (interleukin 10)
- IL13 (interleukin 13)
- A1BG (alpha-1-B glycoprotein)
- B2M (beta-2-microglobulin)
- TSPO (translocator protein)
- CAV1 (caveolin 1)
- CHRM3 (cholinergic receptor muscarinic 3)
- MAP3K8 (mitogen-activated protein kinase kinase kinase 8)
- SLC25A10 (solute carrier family 25 member 10)
- CTF1 (cardiotrophin 1)
- CTLA4 (cytotoxic T-lymphocyte associated protein 4)
- ACE (angiotensin I converting enzyme)
- DNAH5 (dynein axonemal heavy chain 5)
- DPEP1 (dipeptidase 1)
- EFNB2 (ephrin B2)
- ETS1 (ETS proto-oncogene 1, transcription factor)
- F11 (coagulation factor XI)
- FAAH (fatty acid amide hydrolase)
- GH1 (growth hormone 1)
- HNF4A (hepatocyte nuclear factor 4 alpha)
- HSPA1B (heat shock protein family A (Hsp70) member 1B)
- HSPA5 (heat shock protein family A (Hsp70) member 5)
- IGFBP3 (insulin like growth factor binding protein 3)
- IL17A (interleukin 17A)
- MMP2 (matrix metallopeptidase 2)
- MMP3 (matrix metallopeptidase 3)
- MMP9 (matrix metallopeptidase 9)
- NF1 (neurofibromin 1)
- NHS (NHS actin remodeling regulator)
- PCBD1 (pterin-4 alpha-carbinolamine dehydratase 1)
- PCNT (pericentrin)
- PCYT1A (phosphate cytidylyltransferase 1A, choline)
- ABCB1 (ATP binding cassette subfamily B member 1)
- PLEC (plectin)
- MAPK3 (mitogen-activated protein kinase 3)
- PTS (6-pyruvoyltetrahydropterin synthase)
- RAF1 (Raf-1 proto-oncogene, serine/threonine kinase)
- RASA1 (RAS p21 protein activator 1)
- SLC25A1 (solute carrier family 25 member 1)
- SLC22A4 (solute carrier family 22 member 4)
- SLC22A5 (solute carrier family 22 member 5)
- SNAI1 (snail family transcriptional repressor 1)
- SST (somatostatin)
- SULT1E1 (sulfotransferase family 1E member 1)
- TGFB1 (transforming growth factor beta 1)
- ZIC2 (Zic family zinc finger 2)
- ZHX2 (zinc fingers and homeoboxes 2)
- DKK1 (dickkopf Wnt signaling pathway inhibitor 1)
- TBC1D9 (TBC1 domain family member 9)
- ATP6V0A2 (ATPase H+ transporting V0 subunit a2)
- PLA2G15 (phospholipase A2 group XV)
- DNAI1 (dynein axonemal intermediate chain 1)
- ACSS2 (acyl-CoA synthetase short chain family member 2)
- MYH14 (myosin heavy chain 14)
- TET1 (tet methylcytosine dioxygenase 1)
- MIXL1 (Mix paired-like homeobox)
- ACCS (1-aminocyclopropane-1-carboxylate synthase homolog (inactive))
- IL23R (interleukin 23 receptor)
- PTCRA (pre T cell antigen receptor alpha)
- DNAAF3 (dynein axonemal assembly factor 3)
- MIR340 (microRNA 340)
- C20orf181 (chromosome 20 putative open reading frame 181)
- CERNA3 (competing endogenous lncRNA 3 for miR-645)

UMLS: C0016169
